GO term: negative regulation of interleukin-5 production
Species: Homo sapiens
Database: Gene Ontology annotations
Description: Any process that stops, prevents, or reduces the frequency, rate, or extent of interleukin-5 production.
Identifier: GO:0032714
Synonyms: down regulation of interleukin-5 production; down-regulation of interleukin-5 production; downregulation of interleukin-5 production; negative regulation of IL-5 production
Parent terms: is a negative regulation of cytokine production; is a regulation of interleukin-5 production
Regulates: negatively regulates interleukin-5 production
Aspect: biological process
Evidence codes: IDA direct assay; IEA electronic annotation; ISS sequence or structural similarity

Genes annotated directly (5):
- IFNL1 (interferon lambda 1): involved in, IDA PMID:19346497
- LILRB4 (leukocyte immunoglobulin like receptor B4): involved in, IDA PMID:18420485
- LEF1 (lymphoid enhancer binding factor 1): involved in, IDA PMID:18445004
- IFNA2 (interferon alpha 2): involved in, IDA PMID:20554961
- TNFRSF21 (TNF receptor superfamily member 21): involved in, ISS; IEA
